# types

Organism: Homo sapiens
Source: Harmonizome dataset GeneRIF Biological Term Annotations
Set type: biological term
Association: gene-biological term associations from literature-supported statements describing functions of genes
Measurement: association by literature curation

Genes (1016):
G6PD, WT1, STAT1, VCP, ANK3, BAG3, KRT8, KIF21A, NFKB1, CTSB, ADCY1, NR2E3, VARS2, OXT, PROX1, BIRC5, GATA2, PADI3, NASP, IL10, TSPO, BRCA1, PDCD4, VSX2, FAP,
F2R, CDKN2A, FOXP1, CD44, NFAT5, USP18, PADI1, CA9, KDM3A, TUBA1B, SCN5A, RRN3, ITGAM, EYA2, PTCH1, BMI1, PAX8, MIR34A, CD109, NPPA, NR2F2, IL13, CXADR, TERT, IFNG,
HSD17B1, JAK2, ABCC11, DDR1, ELK1, MIR29A, COPS6, TP53, PARP14, PDGFRA, FADD, ID1, COL2A1, RAB5B, PAX2, TOP2A, TNFSF11, PIK3R1, AGL, PRNP, PPARG, NCF1, THBS1, SLC2A1, ALCAM,
MTRR, PHF19, KHDC3L, INHBB, BAX, CCDC116, SMN1, MYB, HNF1B, LGALS1, CYP3A4, CD24, SLX4, CYP11B1, NT5E, CD163, MYH3, IGF1, KLKB1, SAA1, CBX2, TRO, NFE2L2, CASP8, PTK2,
VTN, NR1H3, EPAS1, ABCB1, VEGFA, PPTC7, PRMT6, NDFIP1, MEG3, CD68, ENPP1, MIR200C, VTA1, PDZK1IP1, DNM1L, LPA, SLC15A2, BDNF, DCAF6, NIT2, F8, TIMELESS, FXYD2, SYK, CXCL12,
CBFB, MET, SIRT1, IGF2BP3, C1QC, NEK2, TREX1, CALR, APOC3, COMT, NAMPT, FANCG, GSK3B, INHA, ERBB2, MECP2, RAF1, FKBP5, TNFRSF1A, ANXA5, KNG1, FHIT, MDM4, PKD2, XRCC1,
HSD11B2, HSD11B1, IREB2, GDF2, INSR, CPB2, PVT1, LACRT, IAPP, COL1A1, ZIC2, MYC, E2F5, SFTPD, IL2, PTTG1, CRP, GPER1, CKS2, PHB1, RARG, CDKAL1, IKBKB, TGFBI, ITGB1,
LRP5, HAS1, ZNF154, BIRC7, MT-TV, APP, ABL1, CXCL14, POU5F1, LMNA, DKK1, PCNA, IRF4, TP63, SGMS2, IGFBP2, WLS, PBK, BCL2L1, NBN, TRPC1, CALM1, TFE3, RAD51, ENO1,
SGMS1, EGR1, CLU, EEF2, PRKCA, GATA4, GNAS, POLH, CCL5, EEA1, TUBB, CXCL9, PLAGL1, BCL2, HMGB1, GNL3, SNX17, RAD9A, ERG, CA4, IFNA1, CHST6, TK1, IL2RA, ABCG1,
MIR222, SDHB, CYP19A1, RHD, PROM1, AKR1C3, RELA, DCK, IFNAR2, NPAT, INHBA, S100A9, SOS1, NKX2-1, IGF1R, SERPINB4, MAPK14, NPY, POLG, GSK3A, PTGDS, MICA, ATP6AP2, GPBAR1, MMP9,
P2RY12, PPP2R1A, MIR708, NEUROD1, CTNND1, NES, CD274, ARHGAP26, PER3, CAT, SELENBP1, DCN, FN1, COL1A2, PLK1, ERBB4, RNF2, CDKN1B, BSG, NUMB, MPL, ELANE, C1QA, NR3C1, RAB27A,
COL6A2, MIR155, FASLG, HOXA5, CD46, AGT, C3, FGFR2, STRN, PURA, TNFRSF6B, RAB27B, KITLG, TP73, IL1R2, CUL5, NR3C2, HIC1, LYZ, MC1R, FGFR4, SULT1A1, BUB1, SST, ERCC1,
IFI16, CCL22, CYBB, ERN1, HOXA@, DICER1, PRDM1, TNFRSF8, PAPSS2, CHRNA7, DSCAM, LTF, TNFSF13B, FAS, TNFRSF10C, FLG, IRAK1, WRN, ECRG4, CAGE1, MAP3K7, UPK3B, MSH2, KCNMA1, CDC37,
APC, SLC11A2, HLA-DQB1, TMPRSS2, COL3A1, NCAM1, COL4A1, GNAQ, CSPG4, HBA2, AHRR, DIO2, TLR7, CREM, IFNL1, NQO1, USP22, CES1, SUMO4, ZC3HAV1L, PRSS50, HBB, PKP4, NEU3, HIF1AN,
MLXIPL, NPPB, HBEGF, HPSE, CA2, CHGB, RAB5A, ADM2, PDGFRB, STK11, CHMP1A, CALB2, CHEK2, SLC5A1, STIM1, GLA, CDH1, FBLN1, PHGDH, SLC6A4, TIMP2, LOXL2, HLA-DPB1, IDH2, IL4R,
KIR3DL1, SLC17A5, PTGS2, ARX, BRCA2, SMAD2, RAD50, CFTR, SULF1, DGCR2, FEZF1, HTT, KRT19, TMEM102, ZEB1, GJB1, BRAF, KAT7, TBL2, TNFRSF10D, HLA-G, FLCN, CYP1A1, MELTF, HMG20B,
CENPU, RTN4, ITGA2, MAPT, KRT5, MMP12, PPARA, PPARD, GRM5, MIR210, DSP, EPHA2, CAV1, ESR1, CCND1, MPO, KCNK2, TUBB3, CHAT, MCM2, KCNA2, MEN1, CD276, CEACAM1, AKT3,
SPOP, UCP3, MPG, MBL2, ENTPD1, IRF1, SLC28A1, NF1, GLRX3, CAV3, APOA5, EBAG9, CHD5, FCGR3B, RBBP4, CYCS, FEZF2, CALCA, PLTP, LAMA2, EPHB6, MANF, ZMAT3, MAP3K8, NLRP7,
FGA, GCKR, HSF1, RIPK4, IDH1, SLK, TBP, ITLN1, CD1A, DTX3L, CD200, PSCA, VHL, NOD1, GAS1, CDKN1C, ATP8B1, CTSL, REN, TIAM1, MMP10, MIR128-1, GCH1, CACNA2D4, NAA10,
KLK12, TPD52, TLR5, ITPA, AKT1, ALDH2, SFRP1, VDR, AR, BTC, HTRA2, ITPR1, KISS1, MIR203A, TNFSF15, MKI67, EFHC1, TNC, MMP8, CCN2, PTEN, AKT2, NR0B1, POLB, KRAS,
LRIG1, CD5, NOS2, CFH, KPNA2, MUC2, POU2F1, SF3B1, GYS1, TRIM72, IRAK4, ECE1, KDM1A, MUC5AC, CCNE2, LMNB1, SMARCA2, EWSR1, YAP1, SFN, CD209, AP3B1, DPYD, SATB1, IL18,
SMPD1, HOXB4, TSPY1, CAV2, TRPM7, LTA, ZFX, ZNF420, PDX1, SRD5A1, GJD2, COL6A3, UCHL1, TP53BP1, JMJD6, BCL3, BRI3BP, ZFP36L2, APOBEC3B, XPR1, PTPN11, COL6A1, SIX1, EGLN3, MGMT,
EZH2, BCR, GET3, HCLS1, GTF3C1, NRG1, NEUROG3, COL7A1, TAC1, FXYD1, PATJ, PTGDR2, E2F1, GDF3, HFE, JMY, TLR4, CRYZ, PTP4A1, CXCL17, IKZF3, HLX, LGALS3, HSPB8, ARID1A,
ENG, ASAP1, FKBP4, BID, TMPRSS11A, FOXP3, GBA1, REXO6P, KIT, DIO1, MDC1, GATA5, TSC1, IL4, HNF4A, DMD, DLK1, HSD17B12, FBXW7, PEBP1, TNF, CDH2, CEACAM5, ADAMTS18, TBX21,
MLH1, CKS1B, DDIT3, MYH11, MMP3, CMIP, CCR3, COL10A1, PARP9, KLHL7, HMOX1, CCL26, LCN2, ALK, ITGA4, FASN, BST2, NOX5, PHLDA3, TRA2B, POLM, MIR221, DNMT3A, TLR8, SDC1,
LRP6, PLXNA2, SPG11, CD58, VWF, HSPB3, ID2, PEA15, NOTCH3, CCNB1, NUDT18, MDM2, HOXD3, TRIB2, CDKL5, GMPR2, ICAM2, ESPL1, ASPSCR1, CTTN, SLC25A13, CCL2, ANGPT1, RECK, IL19,
SNORD50A, S100A4, MAP2, DRAM1, CD82, NOS3, LEPR, THRB, DEFB1, BAG1, CCNT1, ROMO1, SLC7A11, RPA1, CDH8, SMAD7, FER, ATL1, GAD1, IL1B, TNFRSF1B, KCND3, HSP90AB1, TTR, BTK,
ACKR3, SERPINB5, PIK3CA, SOX4, EYS, IL6, SRD5A2, BAK1, SCGB3A1, CXCR2, CD9, FIP1L1, FCGR3A, CDCA8, TYMS, UGT1A, CDC42, FAM161A, ALDH1A1, ABCC4, CRYAB, TSC2, PDCD1, U2AF1, CTCF,
PYCARD, BCL2L11, DUSP7, TARDBP, MKNK1, ID3, POLE, RPLP1, RRM1, NIBAN1, ERBB3, ZAP70, VSX1, AGER, SNCA, NACA, ACHE, PROS1, CCL11, NAIP, ATM, MRE11, ITGA3, SERPING1, HILPDA,
TGFB1, TENT4B, KCNK18, MIR183, CDK9, WASF1, ADCY8, ATRX, DAXX, MIR128-2, EPB41, AMER1, GRB7, GALNT2, ANKRD30A, MAP2K4, HPN, HBA1, SERPINB10, LIF, CTNNB1, MCHR1, ESRRB, CADM1, RNASEL,
TRAT1, THRA, HDAC11, GJA4, MIR196B, H2AX, JAK1, TFEB, HLA-DRB1, SRSF6, ADA, HSP90AA1, TLR9, MUC1, PTTG1IP, CLPTM1L, ABCG2, LONP1, FXN, WIPI1, SMPD3, CTF1, ARR3, MAPK8, AREG,
IKZF2, FUS, ACSS2, HRH1, RPLP2, CALB1, MST1R, DDX1, SOX9, POU1F1, SALL2, NPM1, MYCN, SMAD3, SSTR2, CTLA4, ATXN1, RAP1GDS1, EGLN1, TAGLN, SON, CD69, FBN1, DIAPH3, CD1E,
CERT1, BTG2, MIR31, IL7R, PLAU, SCN1A, FSCN1, KIF11, HES1, CNR2, NOS1, TGFBR1, NUDCD1, GBX2, RET, NMNAT1, MAGI3, CYP17A1, KRT6A, LITAF, SHH, MIR199A1, GJB6, VCAM1, MMP2,
IL6R, EGLN2, S100A8, MLANA, PAWR, TRIB1, LRRN4, DIO3, CSTB, BMPR2, MTNR1A, NOX4, CLK1, ANGPTL3, HMGA2, RB1, HOXA1, CXCL8, BRK1, NKX2-5, SULT1A2, WWOX, GJB2, SERPINE1, TLR3,
DIABLO, HOXD13, KCNA5, HSD17B7, SLURP1, LRRC8A, SLC6A8, FOS, CHGA, IGFBP3, PML, AP4M1, PTN, REL, NDC80, LMNB2, USP7, SPA17, STAT3, ESR2, PDE5A, ITGB4, ORAI1, JAK3, APEX1,
JUN, MITF, MAPK3, SULF2, CLDN7, GLI1, KRT14, PAX3, IL1R1, ATXN7, PRKG1, CEBPA, IKBKG, SMYD3, TNFRSF11B, EPOR, KCNH2, PRMT1, NEWENTRY, KLRK1, CPM, ADGRE5, RBM5, HPGD, HIF1A,
TNFRSF13B, KL, RBCK1, HMGA1, CYP21A2, CNR1, MTOR, NDRG1, NTRK1, SQSTM1, FGF2, ISL1, SFTPA1, POMC, ARMS2, IL20, MMP14, JAM2, RPLP0, PDPK1, PIP5K1C, CDX2, ICAM1, GHRL, DNMT3B,
ACTR2, FUT1, RAB11A, ADIPOQ, CDKN1A, PLA2G2A, APOE, SPATA18, TRPV4, ACACA, DSCAML1, NPHS1, ADCY3, ACLY, ABCA1, HRH2, COL5A1, ADAM17, EPS8, CDK4, COX4I2, GLP2R, EPHB2, HCFC1, HSPB6,
CXCL13, TNFSF13, CD36, MTHFR, KDM6A, EGFR, NME1, TIMP1, RLN2, ANXA2, CHEK1, MMP1, TNFRSF13C, MAPK1, UCP2, SRC, TESC, ALOX5, SOX10, LSM10, FOXL2, MIR21, FAM3B, USF1, FRMD7,
RUNX1, CHUK, ABO, AURKA, SFTPC, MGST1, NRAS, DEFB4A, PDPN, PRKRA, AICDA, NOTCH4, CXCR4, ETS1, NOD2, GPR55, ABCB11, PGLYRP2, SCGB2A1, PLAUR, NR1H2, XPA, ACE2, L1RE1, GTF2B,
HLA-DQA1, ACTR3, MCM7, ABCD1, TOP1, DST, DPP4, C4A, GAPDH, DKK3, RBBP9, CDK5, PGLYRP1, SMAD4, FLT4, S100P
